Set: PMC3140053__F1
Species: Homo sapiens
Database: Harmonizome dataset PFOCR Pathway Figure Associations 2023
Description: Genetic Polymorphisms in Inflammation Pathway Genes and Prostate Cancer Risk (Pathway Figure Optical Character Recognition, )
Study: PMC3140053
Link: https://pfocr.wikipathways.org/figures/PMC3140053__F1.html
Set type: pathway

Genes (7):
- IL10 (interleukin 10)
- IL6 (interleukin 6)
- STAT3 (signal transducer and activator of transcription 3)
- CXCL12 (C-X-C motif chemokine ligand 12)
- CXCR4 (C-X-C motif chemokine receptor 4)
- TNF (tumor necrosis factor)
- IL6ST (interleukin 6 cytokine family signal transducer)
